Organism: Homo sapiens
Source: Probes & Drugs

Targets (4):
- CACNA1B (calcium voltage-gated channel subunit alpha1 B): cellular pActivity 6.82
- CACNA1C (calcium voltage-gated channel subunit alpha1 C): cellular pActivity 5.6
- CACNA2D1 (calcium voltage-gated channel auxiliary subunit alpha2delta 1): cellular pActivity 5.6
- CACNB1 (calcium voltage-gated channel auxiliary subunit beta 1): cellular pActivity 5.6

Compound: PD187058
